abnormal circulating protein level
Mus musculus (genes given as human orthologs), Harmonizome dataset MPO Gene-Phenotype Associations

anomaly in the amount in the blood of any of the macromolecules consisting of long chains of amino acids in peptide linkage (Mammalian Phenotype Ontology, MP_0005416)

Link: http://www.informatics.jax.org/searches/Phat.cgi?id=MP:0005416
Set type: phenotype
Association: gene-phenotype associations from phenotyping studies of knockout mice
Measurement: association by various assays depending on phenotype

Genes (614):
C3AR1 B4GALNT3 TBC1D10A DAAM2 IREB2 F3 BHMT IL1B UBE3B PACSIN1 SLC20A2 GAST KLF7 ELMOD1 SPTBN1 IRAK2 F7 PDE6B CXCL6 EYA4 PER2 CEBPA DEGS1 RCAN1 PPARG
IL6ST BBS12 LEPR TLR4 CD14 GHR MINDY1 MCU GALC PGLYRP2 TFF1 IL6R OSBPL8 ELK4 MUC5AC USP21 SLC34A1 ADA GCLM NCOR2 REN STAT4 MAP2K2 LTBP1 SECISBP2
PRKAB1 VAV1 ZHX2 FBXL3 SAMSN1 MGAT2 SIGLEC1 RNF7 TXNDC2 HPN PI4K2A SRA1 RDX NOS2 GRHL3 CCR2 EPB41 HBP1 RELB INPP5D SPP1 GALNT1 CYP11B1 GNA11 ASH1L
NR1H3 VDR CAND2 ADAMTS13 SLAMF6 RC3H1 SLC4A5 PDZK1 GGA3 TRIM27 NFE2L2 DDX27 MECOM SGCG IDUA SIRT3 NDFIP2 TWF1 HLX ABCC2 AGL NLRC3 IL1RN CD59 IQGAP2
IFT88 NFATC2IP LRPAP1 CLIC4 PELI1 CTSE CEBPB NR2C2 PDE10A GBP5 CREB3L3 SUCO THBD CCL13 SCIMP CLEC4G PON2 LAMB2 STC2 TTR IRF5 NLRX1 MYD88 IL12RB1 ADORA2B
PTPN6 AHCYL1 LEP CLOCK BCR FGF23 SLC16A1 APOE OAT CAV1 TBC1D23 SH3BP2 TGFB1 MEFV SLCO1B3 PHF20 MAPRE3 IL27 NFKBIA RAB27A SOCS1 LRRC4C ATP5IF1 SLC5A10 FAM20C
G0S2 DDOST CLK1 DPP9 C5AR2 DUSP1 NR3C1 LIF ADAM17 RIOX2 PLCD1 TOLLIP CCR3 IL10RA THRB MAPK1 PTGER4 CD28 IL4R SLC38A10 IGHMBP2 SRXN1 IL22 RHBDD3 EGR1
IL1A HADHA NCKAP1L IL13RA1 FOXP3 ANKH SMG1 CCKBR ZMPSTE24 CLEC4E TRADD C5AR1 ITGAD CYP27B1 XBP1 CRH IL12B COL4A5 MYBPC3 IFNAR1 ITGB2 INSR CHD7 PILRA CLEC4D
ACKR4 GGA1 HPS1 ACOX1 BAG3 SIK3 WTAP TNFRSF1B RBFOX3 CYB561 COL1A1 DMD ZFPM1 ZNF175 PARG ARPC1B COL4A1 SELENBP1 ARID5A CARD11 NPAS2 PLAU TCEAL5 LARGE1 USP18
MST1R IRAK4 TIPE2 BBS5 GRIN2D GNAI2 MTMR3 SAG GLMP TNFRSF1A HPX SYTL1 PYCARD NR1H4 ZDHHC13 SMAD3 FAIM ENPP2 ZBTB20 LMNA WDR47 TLR3 CSF1R HP A2M
ATP7A SGCA FTH1 TP53 SLC12A1 TFR2 IL13RA2 NCF1 TSLP ACE2 HSPB8 RRM2B LAT2 ATP5F1A NFKBIB IL12A TYK2 SELENOK PAFAH2 PARVB FFAR4 NEU1 ARID4A ASL DHX58
NFKB1 TNIK WDR37 CAV3 TLR7 FOXO1 CTH RNF128 RAB5C TMBIM1 COL18A1 KRT1 PEDS1 ATF2 BCL2L12 MYO6 TMEM68 DNAJC19 OASL PITPNA HRG ADAR MIGA2 SLC25A4 NCOA5
NPR3 SERPINE1 WNK4 CELSR1 ITGB5 NAGA LRRK1 NOD2 FOXN1 NR3C2 MTA2 BRD2 IL27RA DYSF MYSM1 MPV17 PTN HAMP TNS2 ZC3H12A ARRB2 CDH23 MPL NPR1 IL2
PRF1 KCNJ9 ACSL4 CCR1 HMOX1 SIM1 WWOX CXCR2 HRAS EPB41L5 SUCNR1 OLFM4 CISD2 FFAR2 S100A9 TRAFD1 NPY1R GJA5 JAK1 GALNT3 SERPINA6 SLC40A1 IFNGR1 GCK LCAT
CREB3L1 GFM1 GPRC5C SCARB1 GIMAP6 AGT SERPINB1 BMAL1 RHBDF2 LYPD3 LOC102723475 FAS KISS1R UBE2B POLG UROS SLC34A3 MYH11 NSUN2 IL13 PARP1 TNFAIP1 CNMD DLG4 GAS6
ELMO1 CPAP SELL BPNT1 SLC16A2 TCF7 GPR183 PROX1 CD19 NMU FBXO11 ARPC2 INHBC CD2AP AFF3 ITGA1 PCMT1 HMOX2 POMC AGR2 NFIL3 PEX3 IL12RB2 ATN1 LDLR
CBX6 PIK3C2A MERTK CTSC FHL1 ING4 APBA3 CNN1 CD33 PLG SOCS2 GATA1 IFNG UACA CYP11B2 HDGFL2 SGMS2 ICOS MAPKAPK2 FCMR TNFRSF10A HNF1A TRAF2 ITGA7 BAG4
DNM1L PRKCE LZTR1 CYLD IL5 FOS TNF CLCN7 MTSS1 AGTR1 STX11 AP2A2 IL6 RSAD2 CXCL16 XDH PILRB TWSG1 MYL12A SEPTIN8 KPNA1 FCGRT AKAP9 DYNLL1 GNMT
B2M CASP4 TM9SF4 ALDH2 ESR1 IL18 TRPM2 ANK1 FGA ANKRD11 RIC1 FECH MYOZ1 SOD2 CIAO2A TDP1 SYNC APEX1 SGCD RXFP2 KCTD15 MEP1A LTA VAV2 ACKR1
ATP8B1 TLR2 NCOA3 STAT1 NLRP6 USH1C ATG16L1 TRPC3 F2 ASGR1 USP24 SLC26A1 SLC1A7 C3 AP3S2 CHRNA9 OLR1 NR0B2 SIRT4 PLVAP USP3 TICAM1 SLC25A21 FPGS XYLB
IFIT2 GSTA4 EIF2B5 FASLG NUCB2 VAV3 TLR8 VAMP8 LGALS3BP INHBB PPIA RPRD1B HNRNPD CFH FLT3 MIF BCO1 RUVBL1 GNPTAB CGAS ENTPD5 HEXB KPTN CYP1A1 YDJC
FKRP MSTN MAP3K14 H6PD OMA1 CP ACE BTK PHEX MGAT4B FAH IRF1 ELN UNC93B1 RSAD1 SLC4A4 MIR122 IFNB1 FOXP2 OSMR FCER1A ACSBG2 ADGRB1 NT5E ARHGDIA
PRKCZ MME TBC1D2B LGMN ALPL RETREG3 HCK IL10 MRAP2 NDUFS3 PLEKHM2 LRIG1 OSTM1 USP1 STING1 RAMP1 ST18 MRPL54 WHRN MAVS ARPC4 MIB2 AGO1 SEMA5B CYBA
ABCB4 F2RL1 LDHA IRF3 IL1R1 CASP12 PITX3 LYN MMP9 UBR1 RNASE10 CD44 NLRP3 PHYH CFI PCSK1 UMOD FGG NCOA1 STAT6 TXNIP MDK GIMAP1-GIMAP5 CRP AMACR
TBK1 CAPN3 ITGAL MT-ND6 DBN1 SARM1 CLEC7A DLL1 NOS3 AIM2 MYO7A GPR21 STK32A MC4R
